Organism: Mus musculus (genes given as human orthologs)
Source: Harmonizome dataset IMPC Knockout Mouse Phenotypes
Set type: phenotype
Association: gene-phenotype associations from phenotyping studies of knockout mice
Measurement: association by various assays depending on phenotype

Genes (7):
- BACH2 (BACH transcriptional regulator 2)
- GMDS (GDP-mannose 4,6-dehydratase)
- NCF2 (neutrophil cytosolic factor 2)
- PCLAF (PCNA clamp associated factor)
- RWDD1 (RWD domain containing 1)
- SIK3 (SIK family kinase 3)
- TRIM56 (tripartite motif containing 56)

Gene set: decreased regulatory T cell number
reduced number of the specialized subpopulation of T cells that act to suppress activation of the immune system and thus maintain immune system homeostasis and prevent pathological self-reactivity (Mammalian Phenotype Ontology, MP_0004974)
